# RG-1530

Organism: Homo sapiens
Source: Harmonizome dataset DGIdb Drug Targets 2026
Set type: drug
Association: protein-drug associations by data aggregation and curation
Measurement: association by data aggregation

Genes (86):
- TSSK2 (testis specific serine kinase 2)
- CAMK1D (calcium/calmodulin dependent protein kinase ID)
- PLK4 (polo like kinase 4)
- PLK3 (polo like kinase 3)
- PHKG2 (phosphorylase kinase catalytic subunit gamma 2)
- SRPK1 (SRSF protein kinase 1)
- SGK2 (serum/glucocorticoid regulated kinase 2)
- DYRK1B (dual specificity tyrosine phosphorylation regulated kinase 1B)
- FER (FER tyrosine kinase)
- BRSK1 (BR serine/threonine kinase 1)
- PAK1 (p21 (RAC1) activated kinase 1)
- MELK (maternal embryonic leucine zipper kinase)
- STK17A (serine/threonine kinase 17a)
- TNK2 (tyrosine kinase non receptor 2)
- MKNK2 (MAPK interacting serine/threonine kinase 2)
- PAK4 (p21 (RAC1) activated kinase 4)
- CSNK2A1 (casein kinase 2 alpha 1)
- PKN2 (protein kinase N2)
- EPHA2 (EPH receptor A2)
- IRAK1 (interleukin 1 receptor associated kinase 1)
- GRK5 (G protein-coupled receptor kinase 5)
- MAP4K2 (mitogen-activated protein kinase kinase kinase kinase 2)
- PDPK1 (3-phosphoinositide dependent protein kinase 1)
- PRKCG (protein kinase C gamma)
- AURKA (aurora kinase A)
- STK3 (serine/threonine kinase 3)
- LTK (leukocyte receptor tyrosine kinase)
- FRK (fyn related Src family tyrosine kinase)
- ITK (IL2 inducible T cell kinase)
- MST1R (macrophage stimulating 1 receptor)
- LIMK1 (LIM domain kinase 1)
- SLK (STE20 like kinase)
- PRKAA1 (protein kinase AMP-activated catalytic subunit alpha 1)
- GSK3A (glycogen synthase kinase 3 alpha)
- TAOK1 (TAO kinase 1)
- CLK2 (CDC like kinase 2)
- FLT1 (fms related receptor tyrosine kinase 1)
- ACVR1 (activin A receptor type 1)
- PTK2 (protein tyrosine kinase 2)
- RPS6KA3 (ribosomal protein S6 kinase A3)
- IRAK4 (interleukin 1 receptor associated kinase 4)
- FYN (FYN proto-oncogene, Src family tyrosine kinase)
- PRKCD (protein kinase C delta)
- MAPK9 (mitogen-activated protein kinase 9)
- CHEK2 (checkpoint kinase 2)
- CDK7 (cyclin dependent kinase 7)
- BLK (BLK proto-oncogene, Src family tyrosine kinase)
- LRRK2 (leucine rich repeat kinase 2)
- LYN (LYN proto-oncogene, Src family tyrosine kinase)
- RET (ret proto-oncogene)
- MAP2K2 (mitogen-activated protein kinase kinase 2)
- ROS1 (ROS proto-oncogene 1, receptor tyrosine kinase)
- CHEK1 (checkpoint kinase 1)
- SYK (spleen associated tyrosine kinase)
- CLK4 (CDC like kinase 4)
- NTRK3 (neurotrophic receptor tyrosine kinase 3)
- PDGFRB (platelet derived growth factor receptor beta)
- ERBB4 (erb-b2 receptor tyrosine kinase 4)
- CDK5 (cyclin dependent kinase 5)
- NTRK2 (neurotrophic receptor tyrosine kinase 2)
- INSR (insulin receptor)
- KIT (KIT proto-oncogene, receptor tyrosine kinase)
- KDR (kinase insert domain receptor)
- FGFR1 (fibroblast growth factor receptor 1)
- FLT3 (fms related receptor tyrosine kinase 3)
- SRC (SRC proto-oncogene, non-receptor tyrosine kinase)
- GSK3B (glycogen synthase kinase 3 beta)
- LCK (LCK proto-oncogene, Src family tyrosine kinase)
- JAK2 (Janus kinase 2)
- TYK2 (tyrosine kinase 2)
- MAP2K1 (mitogen-activated protein kinase kinase 1)
- PDGFRA (platelet derived growth factor receptor alpha)
- CDK1 (cyclin dependent kinase 1)
- CSF1R (colony stimulating factor 1 receptor)
- NTRK1 (neurotrophic receptor tyrosine kinase 1)
- BTK (Bruton tyrosine kinase)
- FGFR2 (fibroblast growth factor receptor 2)
- FLT4 (fms related receptor tyrosine kinase 4)
- MAPK14 (mitogen-activated protein kinase 14)
- JAK3 (Janus kinase 3)
- FGFR3 (fibroblast growth factor receptor 3)
- CDK2 (cyclin dependent kinase 2)
- ALK (ALK receptor tyrosine kinase)
- PLK1 (polo like kinase 1)
- MAPK1 (mitogen-activated protein kinase 1)
- EGFR (epidermal growth factor receptor)

Link: https://dgidb.org/results?searchType=drug&searchTerms=RG-1530
